Relations of Homo sapiens KRT8P34 in curated interaction databases, through Pathway Commons

KRT8P34 interacts with TRIM25 (BioGRID) [PMID 29117863].